regulation of gliogenesis
Mus musculus, Gene Ontology annotations

Any process that modulates the frequency, rate or extent of gliogenesis, the formation of mature glia.

Identifier: GO:0014013
Parent terms: is a regulation of neurogenesis
Regulates: regulates gliogenesis
Child terms with annotated genes: negative regulation of gliogenesis (61); positive regulation of gliogenesis (93)
Aspect: biological process
Evidence codes: IBA biological aspect of ancestor; IMP mutant phenotype

Genes annotated directly (2):
- Ezh2 (enhancer of zeste 2 polycomb repressive complex 2 subunit): acts upstream of or within, IMP PMID:20798045
- Nf2 (neurofibromin 2): acts upstream of or within, IMP PMID:25433207 | involved in, IBA

Further genes annotated to more specific terms (144):
- Abcc8 (ATP-binding cassette, sub-family C member 8)
- Actr3 (ARP3 actin-related protein 3)
- Adcyap1 (adenylate cyclase activating polypeptide 1)
- Arrb2 (arrestin, beta 2)
- Ascl2 (achaete-scute family bHLH transcription factor 2)
- Aspa (aspartoacylase)
- Atf5 (activating transcription factor 5)
- Atoh1 (atonal bHLH transcription factor 1)
- Atxn1 (ataxin 1)
- Bag1 (BCL2-associated athanogene 1)
- Bin1 (bridging integrator 1)
- Bmp2 (bone morphogenetic protein 2)
- Bmp4 (bone morphogenetic protein 4)
- Cdkn2b (cyclin dependent kinase inhibitor 2B)
- Cers2 (ceramide synthase 2)
- Clcf1 (cardiotrophin-like cytokine factor 1)
- Clcn2 (chloride channel, voltage-sensitive 2)
- Clec16a (C-type lectin domain family 16, member A)
- Cntf (ciliary neurotrophic factor)
- Cntfr (ciliary neurotrophic factor receptor)
- Csf1r (colony stimulating factor 1 receptor)
- Ctnnb1 (catenin beta 1)
- Cxcr4 (C-X-C motif chemokine receptor 4)
- Cysltr1 (cysteinyl leukotriene receptor 1)
- Cysltr2 (cysteinyl leukotriene receptor 2)
- Daam2 (dishevelled associated activator of morphogenesis 2)
- Dab1 (disabled 1)
- Dag1 (dystroglycan 1)
- Dicer1 (dicer 1, ribonuclease type III)
- Dll3 (delta like canonical Notch ligand 3)
- Dlx1 (distal-less homeobox 1)
- Dlx2 (distal-less homeobox 2)
- Drd3 (dopamine receptor D3)
- Dusp10 (dual specificity phosphatase 10)
- E2f1 (E2F transcription factor 1)
- Egfr (epidermal growth factor receptor)
- Egr2 (early growth response 2)
- Enpp2 (ectonucleotide pyrophosphatase/phosphodiesterase 2)
- Etv5 (ets variant 5)
- F2 (coagulation factor II)
- Fas (Fas cell surface death receptor)
- Fgf9 (fibroblast growth factor 9)
- Fgfr3 (fibroblast growth factor receptor 3)
- Flt1 (FMS-like tyrosine kinase 1)
- Gdpd2 (glycerophosphodiester phosphodiesterase domain containing 2)
- Gfap (glial fibrillary acidic protein)
- Gjc2 (gap junction protein, gamma 2)
- Gpr37l1 (G protein-coupled receptor 37-like 1)
- Gsx2 (GS homeobox 2)
- Hdac1 (histone deacetylase 1)
- Hdac2 (histone deacetylase 2)
- Hes1 (hes family bHLH transcription factor 1)
- Hes5 (hes family bHLH transcription factor 5)
- Hmga2 (high mobility group AT-hook 2)
- Id2 (inhibitor of DNA binding 2)
- Id4 (inhibitor of DNA binding 4)
- Idh2 (isocitrate dehydrogenase 2 (NADP+), mitochondrial)
- Igf1 (insulin-like growth factor 1)
- Il1b (interleukin 1 beta)
- Il33 (interleukin 33)
- Il34 (interleukin 34)
- Il6 (interleukin 6)
- Il6st (interleukin 6 signal transducer)
- Kdm4a (lysine (K)-specific demethylase 4A)
- Ldlr (low density lipoprotein receptor)
- Lif (leukemia inhibitory factor)
- Lin28a (lin-28 homolog A)
- Lingo1 (leucine rich repeat and Ig domain containing 1)
- Lrp2 (low density lipoprotein receptor-related protein 2)
- Lta (lymphotoxin A)
- Lyn (Lyn proto-oncogene, Src family tyrosine kinase)
- Mag (myelin-associated glycoprotein)
- Mbd1 (methyl-CpG binding domain protein 1)
- Mdk (midkine)
- Mecp2 (methyl CpG binding protein 2)
- Mfn2 (mitofusin 2)
- Mir219a-1 (microRNA 219a-1)
- Mir219a-2 (microRNA 219a-2)
- Mir23a (microRNA 23a)
- Mtor (mechanistic target of rapamycin kinase)
- Myb (Myb proto-oncogene, transcription factor)
- Myc (Myc proto-oncogene, bHLH transcription factor)
- Mycn (Mycn proto-oncogene, bHLH transcription factor)
- Myrf (myelin regulatory factor)
- Negr1 (neuronal growth regulator 1)
- Nf1 (neurofibromin 1)
- Nkx2-2 (NK2 homeobox 2)
- Nkx6-1 (NK6 homeobox 1)
- Nkx6-2 (NK6 homeobox 2)
- Nog (noggin)
- Notch1 (notch 1)
- Nr1d1 (nuclear receptor subfamily 1, group D, member 1)
- Nr2e1 (nuclear receptor subfamily 2, group E, member 1)
- Nrg1 (neuregulin 1)
- Ntf3 (neurotrophin 3)
- Ntm (neurotrimin)
- Ntrk3 (neurotrophic tyrosine kinase, receptor, type 3)
- Olig2 (oligodendrocyte transcription factor 2)
- Opcml (opioid binding protein/cell adhesion molecule-like)
- Pitx3 (paired-like homeodomain transcription factor 3)
- Plag1 (pleiomorphic adenoma gene 1)
- Pparg (peroxisome proliferator activated receptor gamma)
- Ppp1cc (protein phosphatase 1 catalytic subunit gamma)
- Prkch (protein kinase C, eta)
- Prkci (protein kinase C, iota)
- Prmt5 (protein arginine N-methyltransferase 5)
- Prpf19 (pre-mRNA processing factor 19)
- Ptk2 (PTK2 protein tyrosine kinase 2)
- Ptn (pleiotrophin)
- Ptpra (protein tyrosine phosphatase receptor type A)
- Ptprz1 (protein tyrosine phosphatase receptor type Z, polypeptide 1)
- Qki (quaking, KH domain containing RNA binding)
- Rela (Rela proto-oncogene, NFKB subunit)
- Rheb (Ras homolog enriched in brain)
- Rnf10 (ring finger protein 10)
- Rnf112 (ring finger protein 112)
- Rtn4 (reticulon 4)
- Runx2 (runt related transcription factor 2)
- Serpine2 (serine (or cysteine) peptidase inhibitor, clade E, member 2)
- Shh (sonic hedgehog signaling molecule)
- Sirt2 (sirtuin 2)
- Ski (ski proto-oncogene)
- Slc7a5 (solute carrier family 7 (cationic amino acid transporter, y+ system), member 5)
- Sox10 (SRY (sex determining region Y)-box 10)
- Sox11 (SRY (sex determining region Y)-box 11)
- Sox8 (SRY (sex determining region Y)-box 8)
- Spint1 (serine protease inhibitor, Kunitz type 1)
- Synj1 (synaptojanin 1)
- Tenm4 (teneurin transmembrane protein 4)
- Tert (telomerase reverse transcriptase)
- Tgfb1 (transforming growth factor, beta 1)
- Tlr2 (toll-like receptor 2)
- Tmem98 (transmembrane protein 98)
- Tnf (tumor necrosis factor)
- Tnfrsf1b (tumor necrosis factor receptor superfamily, member 1b)
- Trem2 (triggering receptor expressed on myeloid cells 2)
- Trf (transferrin)
- Trp73 (transformation related protein 73)
- Tspo (translocator protein)
- Ttbk1 (tau tubulin kinase 1)
- Ufl1 (UFM1 specific ligase 1)
- Vim (vimentin)
- Zfp365 (zinc finger protein 365)
- Zfp488 (zinc finger protein 488)
